Organism: Homo sapiens
Source: miEAA, GO Annotations indirect mature

microRNAs (25):
hsa-miR-103a-3p, hsa-miR-107, hsa-miR-1301-5p, hsa-miR-15a-5p, hsa-miR-15b-5p, hsa-miR-16-5p, hsa-miR-195-5p, hsa-miR-26b-5p, hsa-miR-3155a, hsa-miR-3155b, hsa-miR-325, hsa-miR-330-3p, hsa-miR-411-5p, hsa-miR-424-5p, hsa-miR-4524b-3p, hsa-miR-4645-5p, hsa-miR-4673, hsa-miR-484, hsa-miR-497-5p, hsa-miR-628-3p, hsa-miR-6502-5p, hsa-miR-6822-3p, hsa-miR-6838-5p, hsa-miR-6856-3p, hsa-miR-98-5p

microRNA set: regulation of viral transcription (GO:0046782)
